NFKB2 (nuclear factor kappa B subunit 2)
Homo sapiens, ChEA3, GTEx co-expression library

Content: the 300 genes whose expression follows the factor's most closely across GTEx samples

Co-expressed genes (300):
RELB, NFKB1, NFKBIE, CD40, TAP1, TGIF2, TNFAIP3, PSME1, PSMB9, ZNF267, BIRC3, MYO1G, PARP14, APOBEC3D, IRF7, HELB, SP100, APOBEC3G, HELZ2, DOCK2, CD274, CLEC2D, PLCG2, IL21R, SPN,
APOBEC3F, HLA-F, P2RY10, CD48, REL, IRF5, PSMB8, RHOH, RIPK2, IRF1, STK4, CARINH, MAP4K1, WDFY4, ISG20, NRROS, ZC3H12D, GPR174, TNF, SLAMF7, TRAF1, IFIH1, TNIP1, PLEK, BTK,
SLAMF6, CIITA, SP140, BATF, SNORA64, IFNAR2, CDK2, HLA-DQA1, P2RY8, GNGT2, SLFN13, TNFAIP8, LPXN, TAP2, NCKAP1L, BCL3, SIT1, GRAP, NFKBID, HCP5, LINC01215, SLAMF1, STAP1, TAPBP, LILRB1,
IKZF3, PFN1, PIM2, PTPN22, TMEM131L, CLEC17A, PTPN6, SP110, CD86, MEF2B, APOBEC3H, MITD1, OAS2, BTN2A2, SASH3, CCR7, TNFRSF13C, TRPV2, MOB1A, MOB3A, MIR3667HG, DTX3L, CD52, SP140L, HSH2D,
SLFN12L, PPP1R18, ZNF878, HLA-DRA, HLA-DQB1, CXorf38, TRIM22, TNFRSF14, POU2F2, TIFA, TMEM106A, GABPB1, HLA-DOA, TYK2, CRTC2, PTPN1, TMEM156, CD80, MICB, SBNO2, LY75, ANKRD44, CD27, SCIMP, IL18BP,
IFI35, PIK3CD, POLD1, SAILR, HLA-DPA1, BATF3, TMSB4X, RUNX3, PVT1, MCOLN2, LINC00426, POU2AF1, CD74, SNHG15, NLRC5, ABI3, ITGB7, CD37, DUSP2, ADGRG5, SIPA1, CARD11, RILPL2, TRIM5, IRF2,
TLR10, PSMB10, SEPTIN6, IFI16, TNIP2, CD79A, PARP9, RASAL3, IRF8, TNFSF9, INTS4, PAX5, TNFRSF13B, ELF4, TNFRSF8, IL2RG, PSME2, ITGA4, TRIM38, ZCCHC7, MAN2B1, BTLA, CGAS, EBI3, SAMD9L,
SPIB, PATL1, PTPN2, RAC2, HLA-A, RGS10, ARID3A, BTN3A2, SNRPA, FAS, SERPINB9, HLA-DRB1, SNHG12, SKAP1, CD70, LINC01480, RFX5, FERMT3, IL27RA, IRAG2, EPSTI1, PDCD1, DUSP22, EDEM1, POLR1H,
BAX, MFNG, MCUB, LCK, RELA, XXYLT1-AS2, WIPF1, GPR132, LINC00996, SCARNA9, HLA-DOB, LAX1, HLA-DPB1, LYN, DENND1C, PDE6G, NUP210, PIK3AP1, LAG3, HLA-L, CXCR3, BCL2L12, TNFRSF4, ZNFX1, ACAP1,
RUFY4, ARID5A, CYTH1, RNF4, HLA-DMA, IL4R, FCMR, HLA-DQB1-AS1, MX2, PRKD2, LY9, CD226, FCER2, TCL1A, APOBEC3C, SINHCAF, NRM, MSN, LY86, INPP5D, B2M, HLA-F-AS1, TMC8, RAB8B, IRF4,
LTA, PTPRCAP, MIR155HG, DENND2D, IL2RB, TLR7, IRF9, HLA-DRB6, TCIRG1, ENTPD1, RHBDF2, ARPC1B, CSK, CD180, PHF11, ADPGK, GPR183, TRIM21, KLHDC7B, TNFAIP2, FCRL5, MIR3142HG, CNR2, TMC6, IL7,
LAT2, CLECL1, TCF7, KLHL6, GSDMD, CD69, TRAF3IP3, TEC, ZC3HAV1, CYTIP, GVINP1, IL12RB1, KCNA3, TSPOAP1-AS1, RUBCNL, CD84, TGFB1, ICAM1, TNFRSF9, GRAMD1A, APBA3, RRM2, TNFRSF10B, PIF1, LINC01678
